# protein tyrosine kinase activator activity (GO:0030296)

Organism: Rattus norvegicus
Source: miEAA, GO Annotations indirect mature

microRNAs (3):
- rno-miR-17-5p
- rno-miR-320-3p
- rno-miR-378a-3p
